Organism: Homo sapiens
Source: Rat Genome Database disease ontology annotations
Evidence codes: EXP inferred from experiment; ISO sequence orthology

Genes annotated directly (19):
- CDK2 (cyclin dependent kinase 2): EXP from CTD PMID:35038060
- CDKN1A (cyclin dependent kinase inhibitor 1A): EXP from CTD PMID:35038060
- CXCL12 (C-X-C motif chemokine ligand 12): ISO PMID:18384776
- FOXO3 (forkhead box O3): EXP from CTD PMID:35038060
- GPX4 (glutathione peroxidase 4): EXP from CTD PMID:12566075
- GRK2 (G protein-coupled receptor kinase 2): EXP from CTD PMID:17008600
- IGF2 (insulin like growth factor 2): ISO PMID:18778817
- IL18 (interleukin 18): ISO PMID:21920610
- LCMT1 (leucine carboxyl methyltransferase 1): EXP from CTD PMID:17724024
- LIF (LIF interleukin 6 family cytokine): EXP from CTD PMID:23409146
- MAP3K7 (mitogen-activated protein kinase kinase kinase 7): ISO PMID:22972987
- MIR105-2 (microRNA 105-2): ISO from CTD PMID:35038060
- PARG (poly(ADP-ribose) glycohydrolase): EXP from CTD PMID:15591342
- SALL1 (spalt like transcription factor 1): ISO PMID:11688560
- SALL4 (spalt like transcription factor 4): ISO PMID:16790473
- SLC31A1 (solute carrier family 31 member 1): EXP from CTD PMID:11391004
- TAB2 (TGF-beta activated kinase 1 (MAP3K7) binding protein 2): ISO PMID:22972987
- TNFRSF1A (TNF receptor superfamily member 1A): ISO PMID:22972987
- UBE2N (ubiquitin conjugating enzyme E2 N): EXP from CTD PMID:16738225

Further genes annotated to more specific terms (2):
PADI6, TLE6

Disease: Embryo Loss
Early pregnancy loss during the EMBRYO, MAMMALIAN stage of development. In the human, this period comprises the second through eighth week after fertilization.
Identifier: DOID:9004994
Synonyms: blastocyst disintegration; disintegration of blastocyst; Disintegration of Embryo; Embryo Death; Embryo Deaths; Embryo Disintegration
Parent terms: is a Death; is a Spontaneous Abortions
Child terms with annotated genes: oocyte/zygote/embryo maturation arrest 15 (1); oocyte/zygote/embryo maturation arrest 16 (1)
